Organism: Homo sapiens
Source: HGNC gene groups

Members (10):
PLA2G6, PNPLA1, PNPLA10P, PNPLA2, PNPLA3, PNPLA4, PNPLA5, PNPLA6, PNPLA7, PNPLA8

Gene group: Patatin like phospholipase domain containing (PNPLA)
References: PMID:16799181.
Identifier: HGNC group 466
